Organism: Mus musculus
Source: miEAA, miRandola mature

microRNAs (9):
- mmu-miR-28a-5p
- mmu-miR-32-5p
- mmu-miR-322-5p
- mmu-miR-342-3p
- mmu-miR-192-5p
- mmu-miR-199a-3p
- mmu-miR-26b-5p
- mmu-miR-122-5p
- mmu-miR-146a-5p

microRNA set: circulating
